# pyrimidine nucleotide transport (GO:0006864)

Organism: Homo sapiens
Source: miEAA, GO Annotations indirect mature

microRNAs (168):
hsa-miR-2276-3p hsa-miR-2116-5p hsa-miR-6840-3p hsa-miR-3135b hsa-miR-943 hsa-miR-6747-3p hsa-miR-3652 hsa-miR-4433a-3p hsa-miR-526b-3p hsa-miR-9-3p hsa-miR-6727-3p hsa-miR-365b-5p hsa-miR-6822-5p hsa-miR-548v hsa-miR-372-3p hsa-miR-4430 hsa-miR-548c-3p hsa-miR-3198 hsa-miR-5089-5p hsa-miR-636 hsa-miR-6741-5p hsa-miR-129-5p hsa-miR-302c-3p hsa-miR-193b-3p hsa-miR-17-5p
hsa-miR-25-3p hsa-miR-221-3p hsa-miR-93-5p hsa-miR-1268a hsa-miR-377-5p hsa-miR-520b-3p hsa-miR-3199 hsa-miR-4531 hsa-miR-106b-5p hsa-miR-577 hsa-miR-6514-5p hsa-miR-302e hsa-miR-124-3p hsa-miR-548t-5p hsa-miR-373-3p hsa-miR-5584-5p hsa-miR-32-5p hsa-miR-4740-3p hsa-miR-20a-5p hsa-miR-504-3p hsa-miR-4294 hsa-miR-143-5p hsa-miR-1268b hsa-miR-154-5p hsa-miR-3115
hsa-miR-3153 hsa-miR-5697 hsa-miR-5703 hsa-miR-1273h-3p hsa-miR-187-5p hsa-miR-520a-3p hsa-miR-3134 hsa-miR-92a-3p hsa-miR-365a-5p hsa-miR-4753-5p hsa-miR-4426 hsa-miR-582-5p hsa-miR-3162-5p hsa-miR-4465 hsa-miR-8066 hsa-miR-4682 hsa-miR-6789-3p hsa-miR-4480 hsa-miR-665 hsa-miR-134-3p hsa-miR-22-5p hsa-miR-4534 hsa-miR-222-3p hsa-miR-5197-3p hsa-miR-6086
hsa-miR-520h hsa-miR-6499-3p hsa-miR-6500-3p hsa-miR-1976 hsa-miR-106a-5p hsa-miR-3136-3p hsa-miR-548n hsa-miR-5698 hsa-miR-520e-3p hsa-miR-4731-5p hsa-miR-4326 hsa-miR-6716-5p hsa-miR-143-3p hsa-miR-4639-3p hsa-miR-7114-5p hsa-miR-5690 hsa-miR-4302 hsa-miR-1304-3p hsa-miR-1234-3p hsa-miR-5692a hsa-miR-3146 hsa-miR-6787-3p hsa-miR-580-3p hsa-miR-6739-5p hsa-miR-4309
hsa-miR-3200-5p hsa-miR-6733-3p hsa-miR-1304-5p hsa-miR-4279 hsa-miR-3678-3p hsa-miR-4722-3p hsa-miR-4516 hsa-miR-4677-5p hsa-miR-26b-5p hsa-miR-6736-3p hsa-miR-569 hsa-miR-4803 hsa-miR-6794-3p hsa-miR-6088 hsa-miR-302b-3p hsa-miR-548az-5p hsa-miR-122-5p hsa-miR-7855-5p hsa-miR-9500 hsa-miR-1289 hsa-miR-512-3p hsa-miR-4668-5p hsa-miR-101-3p hsa-miR-26a-5p hsa-miR-8052
hsa-miR-6890-3p hsa-miR-1297 hsa-miR-4770 hsa-miR-520d-3p hsa-miR-6750-5p hsa-miR-6506-5p hsa-miR-363-3p hsa-miR-4647 hsa-miR-663b hsa-miR-7155-3p hsa-miR-302a-3p hsa-miR-4485-5p hsa-miR-7107-5p hsa-miR-7108-5p hsa-miR-218-5p hsa-miR-4434 hsa-miR-520c-3p hsa-miR-20b-5p hsa-miR-6768-3p hsa-miR-3650 hsa-miR-4708-5p hsa-miR-367-3p hsa-miR-3148 hsa-miR-5001-3p hsa-miR-186-3p
hsa-miR-619-5p hsa-miR-4662b hsa-miR-6733-5p hsa-miR-610 hsa-miR-655-5p hsa-miR-519d-3p hsa-miR-8082 hsa-miR-8055 hsa-miR-302d-3p hsa-miR-26b-3p hsa-miR-4506 hsa-miR-6778-3p hsa-miR-520g-3p hsa-miR-5589-5p hsa-miR-5094 hsa-miR-1253 hsa-miR-5693 hsa-miR-92b-3p
